GO term: nuclear receptor binding
Species: Xenopus laevis
Database: Gene Ontology annotations
Description: Binding to a nuclear receptor protein. Nuclear receptor proteins are DNA-binding transcription factors which are regulated by binding to a ligand.
Identifier: GO:0016922
Synonyms: ligand-dependent nuclear receptor binding; nuclear hormone receptor binding
Parent terms: is a RNA polymerase II-specific DNA-binding transcription factor binding
Child terms with annotated genes: nuclear estrogen receptor binding (1); nuclear retinoic acid receptor binding (3); nuclear thyroid hormone receptor binding (7)
Aspect: molecular function
Evidence codes: IEA electronic annotation

Genes annotated directly: enables, IEA (8):
- ncoa1.L (nuclear receptor coactivator 1 L homeolog)
- ncoa1.S (nuclear receptor coactivator 1 S homeolog)
- ncoa2.L (nuclear receptor coactivator 2 L homeolog)
- ncoa2.S (nuclear receptor coactivator 2 S homeolog)
- ncoa3.S (nuclear receptor coactivator 3 S homeolog)
- nsd1.L (nuclear receptor binding SET domain protein 1 L homeolog)
- nsd1.S (nuclear receptor binding SET domain protein 1 S homeolog)
- nsd2.L (nuclear receptor binding SET domain protein 2 L homeolog)

Further genes annotated to more specific terms (9):
birc5.L, prmt2.L, rxra.L, rxra.S, rxrb.L, rxrb.S, rxrg.L, thra.L, thra.S
